# glial cytoplasmic inclusion

Organism: Macaca mulatta
Source: Gene Ontology annotations
Aspect: cellular component
Evidence codes: IEA electronic annotation

Non-membrane-bound cytoplasmic inclusions composed of 10-40 nm granule-coated fibrils. These inclusions have an abnormal accumulation of alpha-synuclein protein and are found in association with multiple system atrophy.

Genes annotated directly (1):
- FBXO7 (F-box protein 7): located in, IEA

Identifier: GO:0097409
Synonyms: GCI
Parent terms: is a inclusion body
